Organism: Mus musculus
Source: TFLink, small- and large-scale evidence (part 2 of 3)

Targets, continued:
Hspb6, Slc60a2b, Rprd1b, Atp1a2, Lamb2, Sprtn, Msrb2, Cntn5, Myl4, Narf, Mllt3, 1700102P08Rik, Mon1a, Mtf2, F8a, Brox, Atcay, Sack1g, Fbxo31, Kcng4, Prox2, Cfap157, Tmub2, Arhgap1, Polr2b,
Arl6ip5, Dazap2, Picalm, Ubl3, Phf13, Ddx39b, Vcf1, Rhbdd2, Chd6, Fbrs, Fam111a, 4930404H24Rik, Fosb, Wasf1, Rtn4r, Cul9, Psme4, Aurkb, Insig2, Mlycd, Nhlrc4, Sack1a, Slc7a14, Fbxo5, Zfp46,
Tbck, Tex2, Rbck1, Mtco1, Cmah, Tmc6, Adgrg1, Psmb11, Actl7b, Samd14, Tpbgl, Syk, Slx4ip, Btf3, Ift57, Sfi1, Sst, Atad1, Arel1, Spata31e2, Rasgrp3, Gls, Igfals, Otub1, Prkra,
Pcbp4, Cldn12, Zmynd12, Chaf1b, Mdh1b, Smpd2, Pramex1, Znhit2, Ankrd33b, Diaph3, Cryzl2, Gm10188, Snx12, Auh, Tnpo1, Trim67, Serpinb6b, Trmt13, Chek1, Slc4a2, St13, Slc38a2, Tmem11, Tlk2, Ccdc92,
Tnnc2, Sez6l2, Chd1, Arl5b, Wwp1, Fcmr, Nsmce4a, Mylk, Fa2h, Disp1, Plat, Ramp1, Diablo, Cnp, Cfap97d1, Irak4, Mt1, Snx27, Tpm3-rs7, Slc5a4a, Creb1, Col6a3, Dtnb, Manba, Sptlc1,
Rph3al, Gm9925, Spc25, Hint3, Iqgap3, Arl14ep, Syt4, Abl1, Eps15, Grm4, Prokr1, Palmd, Tmem150c, Rpl18, Lipe, Slc17a1, Eml4, Snap23, Scamp1, Fkbp5, Tiparp, Cdc42se1, Samd4, Slc39a1, Nsrp1,
Ubc, Tnfaip8, Reep2, Phactr1, Ankmy1, Spata6l, Tslp, Atp8b5, Mrpl49, Adra1d, Prelp, Cenpn, Brca2, Qrsl1, Pmepa1, Mettl3, Lgalsl, Btg2, Vmn1r191, Gfra1, Adamts10, Rab27a, Smim8, Oas2, Rhoq,
Hes5, 4930523C07Rik, Slc25a38, Phgr1, Clasp1, Dnah11, Snrpg, Gpld1, Capzb, Tmem177, Paip2, Efemp1, Snx7, Septin9, Spata31d1e, Tanc2, Atp5f1b, Serpinf2, Scoc, Daam2, Nmbr, Mmp24, Phactr3, Ubfd1, Agpat2,
Grm8, Mamstr, Nipa2, Leprot, Slbp, Ppp2r2b, Pcmt1, Rps19bp1, Gbe1, Smc1a, Zbtb7a, Harbi1, Unc50, Rrp7a, Tm9sf1, Pomgnt1, Rps6ka2, Gpr132, Wscd1, Ifit2, Itpripl1, Stard8, Ubxn1, Accsl, Ccdc157,
Dll3, Dlgap5, 5730522E02Rik, Fbxo46, Tdrd9, Lyplal1, Slc4a1ap, Abcf2, Egln1, Lpcat2, Ptafr, Csgalnact2, Eif6, Stom, Bmf, Traf3ip3, Mapk1ip1l, Homer2, Txnip, Cilk1, Heyl, Eddm13, Mgat2, Igkv8-21, Adamts14,
Nsmaf, Smc4, Skap1, H6pd, Or6e1, Gnb1, Rbm20, Ttpal, Ndufa11, Bmp1, Tbx2, Impa1, Lrrc8e, Rabgap1l, Timp3, P3r3urf, Polb, Tagln, Tex261, Elp6, Tmem41a, Hp1bp3, Tpr, C2cd5, Pde4d,
Hoxa10, Psma1, H2-Q6, Pkdrej, Upk1b, Copg2, Zfr, Emx2, Brf2, Baiap2, Zfp148, Slc25a39, Frmpd4, Mdfic2, Bbs1, Vcf2, Ctnnd1, Dpp8, Akap6, Tgds, Coil, Lpar5, Ttc39d, Cd200r1, Pik3r4,
Syncrip, Gm10190, Srsf10, Wdr25, Pou4f2, Pon3, Anxa3, Ckb, Usf2, Kyat1, Rgs12, Mettl15, Drc8, Eef1g, Ank3, Atg5lrt, Ank1, Pkm, Tmem63b, Ginm1, Zfp142, Cercam, Nin, Racgap1, D630036H23Rik,
Neurl1b, Lhfpl4, Bmp2k, Megf6, Camk1, Ywhae, Dysf, Cby1, Caml, Reln, Arl3, Pnmt, Chd1l, Mafk, Rere, Epb41l1, Qng1, 2310022A10Rik, Tpp2, Gas2l1, Garin3, Gna13, Rnf185, Srsf4, Fastkd2,
Dgcr8, Polq, S100b, Syt2, Pitpnm2, Myo1g, Oasl2, Snap91, Abi3bp, Usp10, Npdc1, Ankrd11, Csnk1d, Zfp414, 4933427D14Rik, Dennd1a, Ahcyl1, Pcdh8, Ostf1, Rapgef6, Vps26c, Iqcf3, Krt13, Fus, Sms,
Bacc1, Cdh16, Ankrd42, Ank, Endou, Os9, Rhou, Gorasp1, Htra1, Cdon, Smad3, Sucla2, Nrdc, Mfap3, Pwwp3b, Marveld1, Fzd10, Odr4, Ift81, Sde2, Spns1, Foxj3, Specc1, Med6, Pnoc,
Mepce, Rpgrip1, Golph3l, Tfap4, Mmp16, Prkrip1, Hjurp, Hibadh, Fsip2, Tial1, Tmem141, Rnaseh2c, Gkn3, Apobr, Defb1, Slc41a2, Myh14, Phtf2, Ctnna3, D17H6S53E, Mplkip, Fgl2, Zfp72, Ptpa, Fbxw16,
Crmp1, Sik3, Gm9936, Capn12, Cenph, Mapre3, Rgs3, Pmis2, Ash1l, Ndrg1, Prss34, Oxsr1, Anp32e, Arl4a, Fyn, Fam124a, Raver2, Frmpd1, Ktn1, Spo11, Gpr63, Nhsl1, Shcbp1, Arap1, Kri1,
Cfap45, Dbpht2, Tead2, Qtgal, Cdc40, Nek1, Dtl, Bclaf1, Gucy2d, Ephx1, Tcerg1, Megf9, Cabcoco1, Slc9d1, Grifin, Fastkd1, Lmcd1, Kcp, Cd276, Pbp2, Fzd9, Ghitm, Aprt, Fasl, Smarca5,
Asah1, Gmip, Tsc1, Acp6, Luc7l2, Vars2, Fam3c, Adamts9, Fgfr2, Irak2, Ppp3cb, Poln, Ggta1, Slc38a10, Hcn4, Dnhd1, Slc7a11, Scrt2, Idnk, Stk24, Tent5b, Krtap10-27, Nol7, Cpt2, Cracd,
Schip1, Gse1, Glis1, Zswim2, Mfsd11, Ddx19b, Npvf, Trgv1, Lman1, Serpina1f, Nav2, Nudt9, Aasdhppt, Adh6b, Nectin2, Asphd2, Pdcd5, Arhgap20, Etfb, Plekha6, Eif1, Dpf1, Usp40, Emc8, Slc26a6,
Zrsr2-ps1, Ash2l, Tmem131, Cdk18, Pitpnb, Dlec1, Klhdc10, Nedd8, Rad51d, Pdlim1, Arl4c, Gja1, Kmt5a, Mapt, Tcf24, Adcy5, Slc35a1, Muc4, Speg, Farsa, Ehmt1, Foxg1, Acvrl1, Gm20517, Ighj3,
Gpn3, Cstf3, Exosc2, Ccdc150, Zdhhc7, Asb6, Rundc3a, Micall2, Brd3, 2010315B03Rik, Agbl5, Ppp6c, Lpl, Gfod1, Rpap2, Trhr, Marchf7, Zdbf2, Slc32a1, Ddr1, Flt3l, Zscan26, Dact3, Rassf8, Ssc4d,
Rasa2, Mzt2, Tmem50b, Col4a5, Usp22, Tspo2, Cep57l1, Chsy1, Snd1, Ces5a, Traip, Mrps35, Tekt2, Setd7, Exoc1, Trim59, Dcp1b, Fbxo21, Myl1, Hapln4, Tuba1b, Sertad4, Gsc2, Scand1, Atp13a3,
Stat5b, Polk, Hagh, Gapdhs, Cpn2, Iqcj, Padi3, Drg2, Hes7, Shisa6, Usp3, Tdrd5, Ppm1k, Stmn1, Sema6b, Mboat7, Cc2d2a, Ccno, D430041D05Rik, Rhd, Aldh6a1, Faxc, Slc25a30, Gm17535, Cfb,
Ncam2, Psme3, Pianp, 4930519P11Rik, Mrpl22, Stk26, Kcnj10, Podnl1, Fnbp1l, Zbtb34, Prdm13, Socs6, Vps8, Kif5b, Pnpla8, Abca1, Nkapl, Mllt6, Peak1, Eif3b, Ighv1-56, Ubl7, Dera, Sos2, Timm23,
AI606181, Neurog1, Nr2c1, Ap2b1, Septin2, Morn2, Gnaq, Col20a1, 2210418O10Rik, Yipf3, Hmgcr, Tax1bp3, Klc1, Fgf15, Zfp382, Tnfsf13b, Shroom3, Efcab11, Ift122, Wsb2, Mkks, Slc67a2, Slc25a1, Acsbg1, Morc2b,
2310009B15Rik, Vps37d, Col19a1, Fggy, Trmt5, Cops3, Acot11, Card11, Bmal2, Mrpl14, Ak4, Klhl35, Zfp383, Haus6, Pabir1, Triobp, Mlkl, Col9a2, Ltbr, Slc19a1, Htr7, Uty, Atp8a1, R3hcc1, Rnf4,
Dmkn, Ankrd16, Zfp664, Zfp169, Cpxm2, Gtf2a1, Otx1, Arhgap26, Madd, Polr2m, Eif5a, Chst1, Alg8, Ndufaf2, Fis1, Prdx3, Ypel1, Yme1l1, Tsnax, Prkcq, Pbx3, Psma4, Tubal3, Trex2, Il1rl1,
Rpn2, Fxr1, Znrd2, Atp6v1a, Wdr90, Gcg, Ano1, Fblim1, Cep170b, Zfp597, Kdg4, Rnf181, Actn2, Cdkl1, Pla2g6, Nfe2l2, Nlrc5, Cebpe, Cdk11b, Esam, Camsap2, Cep250, Gm13030, Bdp1, Prkd3,
Or8b46, Gpbp1, E2f8, Efcc1, Mcm10, Mtmr11, Pip4k2b, Trir, Serpinb1b, Gsr, Ss18l2, Gm10382, Tmem267, Areg, Kif13a, Chmp4c, Frmd4b, Gpsm1, Zfp281, Epop, Itga11, Nek11, Gpr17, Tnfaip8l1, Nxph4,
Cd247, Pwwp3a, Il4, Prkab1, Cln3, Fscn1, Adgrf2, Psmd11, Slc15a3, Sufu, Gml, Rgs22, Tmem223, Il12rb2, Ctcf, Cyb5r3, Pdcl2, Bmi1, Rubcn, Tiam1, Iqce, Pfn2, Zbtb18, Pradc1, E2f7,
Nab2, Calr4, Ints11, Kmt2b, Pik3cb, Clk2, Fars2, Snapc4, Ilk, Hpd, Ahcyl2, Or2t43, Far1, Castor2, Patl1, Prpsap2, Astn1, Mrc2, Egr4, Prmt7, Casp14, Macf1, Crb3, Acaa1b, Insm1,
Stx5a, Ahsa2, Zbtb47, Gm16503, Zfp105, Pon2, Nutm2, Hace1, Sema4d, Mrpl15, Sspn, Kdr, Fuca2, Polr1a, Adora3, Tpst2, Tfdp1, Chst8, Ide, Tbc1d14, Troap, Nfkbie, Lap3, Ppp1r26, Ldhd,
Nme5, Als2cl, Crtap, Actc1, Prmt8, Ehmt2, Rnmt, Klf13, Polr3c, Ankrd13c, Ostc, Sirt4, Ifnar1, Ndufs5, Dnai7, Rad17, Serpinb8, Plekhg6, Uba5, Emilin3, Tbx6, Zfp451, Vstm2b, Msc, Eri2,
Kcna1, Rtl5, Erich5, Thsd7a, Ggt5, Thrb, Cacna1b, Lrrc8d, Hadha, Aatk, Ptpn6, St7, Zfp988, Slc35h1, Aldh1a7, Klc2, Mthfr, R3hdm4, Dcaf17, Cnga4, Rev3l, Senp6, Mff, Slc19a2, Spag1,
Limk2, A930004D18Rik, Sacs, Trpc7, Syvn1, Samd9l, Mmp21, Pdzd7, Ergic1, Mus81, Pou5f1, H2-T23, Kcnmb4, Clock, Pus10, Kmt5b, Lpin1, Tfg, Arv1, Lmf2, Cyp1b1, Kcnab3, Gabbr1, Rpain, Bend6,
Ush1g, Cacnb4, Rpap3, Ints7, Extl1, Gcnt2, Peli2, Vangl2, Prr29, Fam180a, Syt14, Mmab, Sycp2l, Zfp942, Snrnp25, Rap2c, Actrt2, Aspscr1, Sprr4, Pdcd1, Adam28, Lbh, Mdfi, Slc25a25, Casp16,
Lsm10, Nnt, Tbcd, Spsb1, Golga1, Cdk5rap2, Anp32b, Gm10719, Tbcel, Igf2bp3, Chka, Tshr, Zfyve28, Sh2d1a, Arfgap2, Ddx41, Tpd52l2, Afg1l, Slc16a9, Bhlha15, Plxdc1, Lrrc4c, Sparcl1, 2210016L21Rik, Alox12,
Klhdc8b, Serpina3f, Nat8l, Kcnip3, Gm13274, Nkx2-2, Nt5dc3, Kcne1, Telo2, Uggt1, Abcb1a, Zfp202, Ccl28, Mtmr10, Fanci, Hilpda, Fubp1, Sac3d1, Il3ra, Gmds, Lrrc4b, Ankrd34b, Zfp444, Spmip9, Gtse1,
Tmem129, Esco1, Degs2, Tet2, Myo3a, Tmem176a, Utp23, Kirrel1, Rhot1, Tent5c, Cul3, Acoxl, Dock7, Bcar3, Cndp2, Acsl3, Psmg3, Cep295, Apoc4, Gm4779, Smoc2, Saxo2, Tenm2, Aloxe3, Spats2,
Rnase4, Mmp11, Rnf152, Ctc1, Donson, Wls, Naa10, Iqch, Tgfa, Icam1, Tril, Sardh, Rbm25, Ndufb2, Prdm9, Dmpk, Tbpl1, L3mbtl4, Kcna4, Lrrc49, Tle3, Fthl17b, Akr1e1, Nup205, Alcam,
Stimate, Pard3, Tfap2c, Krtap6-6, Odad1, Sqstm1, Fbxo32, Cdca2, Bcl7a, Greb1l, Niban2, Ift46, Traj50, Cdc42bpa, Ndc1, Gm14569, Fhl2, Ppp3ca, Camk2a, Ecscr, Psmb9, Iffo1, Anxa2, Rptor, Spindoc,
Rab40b, Prdm2, Prom1, Irx1, Nsun4, Mettl22, Slc49a3, Trmt10a, Rundc1, Trafd1, Traf3ip2, Commd2, Angel2, Acot13, Ruvbl1, Agtrap, Smok2b, Ubtd1, Lrrc42, Ccdc178, C1qtnf6, Sp3, Tmem120a, Gm26938, Mrpl58,
Vsx1, Ciao3, Gdpd4, Col27a1, Papln, Ccdc88a, Slit3, Pglyrp4, Timm17a, Mcf2l, Lmbrd2, Cfap57, Abca4, Ank2, Nucks1, Kcnj4, Msh4, Ptprr, Tex10, Hspa13, Cpe, Maged1, Plekhg1, Mcm7, Aar2,
Wnk2, Acad12, Rce1, Dpp7, Rgs20, Crtc2, Ppie, H3c1, Rpl19, Qtrt2, Spef2, Dgki, Ctsj, Trp53i11, Lpcat4, Med22, Crnn, Fbxl18, Dennd10, Use1, Ptdss2, Fbxw17, Ccne2, Ece1, Larp1b,
Add1, Dlst, Asb8, Gm815, Hcrtr2, Chd7, Tmprss11g, Il2ra, Itpr2, Gnl3, Arl6ip1, A030005K14Rik, Gcn1, Osbpl2, Pgrmc2, Etv4, Retsat, Trim9, Bnip2, Ermp1, Otulinl, Serpine3, Lzts1, Cnga3, Ift38,
Zfp422, Bud13, Kif9, Qtman, Cxcl15, Mxi1, Txnl1, Sf3b1, Dedd2, Smlr1, Aoc3, 4930507D05Rik, Trip6, Tbc1d31, Yrdc, Ano7, Uimc1, H60b, Cacng5, Zfp219, H4c1, Inpp4a, Sema3f, Mrps26, Dna2,
Wdr93, Ykt6, Cxcr4, Cbr4, Stau1, Klk11, Slc18a2, Pea15a, Srd5a3, Epm2aip1, Spopl, Hipk2, Tmem95, Fam168b, Lpin2, Ndufaf8, Hs3st4, Phgdh, Zfp687, Hexd, Crocc, Frem3, Med7, Anapc5, Tmem14a,
Meis1, Smg6, Fkbp15, Scamp5, Ewsr1, Phf19, Ncapg, Zfp408, Spint1, Tesk1, Or7c70, Kcnj2, Zfp207, Lama3, Tmeff2, Adap1, Irf5, Cntfr, Gfod2, Otud7b, Galnt9, Slc45a1, Pcsk7, Psmc2, Tbata,
Tmsb10, Bbc3, Ipo9, Slc1a3, Osmr, Rbm15b, Gjc2, Zfp575, Cabp2, Trim37, Abcc12, Pla2g4b, Fam47e, Slc28a3, Cdkn2aip, Gpr3, Mrps7, 4930558K02Rik, Slc17a7, Klhdc2, Chrna10, Uba2, Kmo, Mfsd8, Rflna,
Ptprj, Bmpr1b, Trim13, 4930522L14Rik, Cep170, Clstn1, Drc11l, Cdhr3, Ptp4a1, Sidt2, Rcor3, Pramel51, Adam23, Rdh10, Pecam1, Tesk2, Herpud1, Tcof1, Prr3, Spg7, Bhlhe41, 4930503L19Rik, Kif18b, Limk1, Edar,
Macrod1, Ell, Prpf3, Sat1, Pld3, Atxn7l3, Mttp, Hsd17b6, Rtkn, Dmwd, Slc4a9, Carinh, Zfp442, Pax6, Avpr2, Gpank1, Casp8, Large1, Cxcl14, Cep89, Mecom, Rreb1, Pou2f2, Adi1, Phf3,
Mei1, Elovl4, Hyal2, Neu1, Neurod4, Tmem184a, Gm5901, Gper1, Olfm1, Or11a4, Tmed2, Dnajc12, Bcas3, Cimip5, Klk1b3, Cd24a, Nectin1, Dnmt1, Adamts2, Zfp981, Ppp2r3d, Ripor3, Blvra, Ptpn1, Txnl4b,
Ccdc9, Hepacam2, Tmem126a, Pxk, Rit1, Ttc13, Gramd1b, Ap4e1, Krtap13-22, Rnf114, Nrxn2, Pnma8a, Pitpnc1, Cramp1, Bri3bp, Cops8, Helz, Cdh8, Lmntd1, Glud1, Fhip1b, Fam78b, Iqschfp, Lsm8, Sult5a1,
Slit2, AB124611, Acan, Sypl1, Tstd1, Or13p10, Psmd12, Acmsd, Trpc4ap, Cklf, Trem3, Kars1, Amigo1, M6pr, Ccdc7b, Atosa, Pde8a, H2ab2, Rimklb, Epha2, Slfn5, Gzmm, Elobl, Coq2, P4htm,
Efhd2, Psmb2, Or51i2, Mthfd1l, Cped1, Pde9a, Slc27a6, Xcl1, Acad11, Ythdc1, Ampd3, Marchf5, Lama1, Sorcs1, Caskin2, Ndufaf1, Ctrc, B2m, Snrpd1, Adamts19, Ywhag, Khnyn, Dip2b, Mtrf1l, Lrrfip1,
Mc5r, Acsf2, Ndnf, Adgrv1, Mcmdc2, Rbm28, Sf3a2, Banf1, Lrrc73, Prss57, Dlg4, Me3, Ccer1, Ptgs2, Cotl1, Prodh, Rsph14, Spdye4c, Osbpl10, Col11a1, Sipa1l3, Zfp446, Ebf1, Stag3, Smarcc1,
Ltc4s, Aph1c, Kat6a, Nme1, Usp6nl, Cdk6, Prpf31, Samm50, Ehd1, Anapc16, Gapvd1, Mtmr7, Copg1, Camk1g, Fnip2, Asf1b, Pir, Ei24, Iqgap1, Rgma, Dct, Foxp1, Slc2a5, Artn, Ifrd1,
Tsr3, Snx22, Zmynd8, Vip, Nmrk1, Ube2d1, Sap30l, Stard9, Rragc, Mtfmt, A2m, Dvl1, Tmem239, Simc1, Taf6l, Zfp251, Defb23, Pts, Ephb6, Znrf3, Ccn4, Ror2, Pcbp3, Nt5c3, Dido1,
Gm3604, Ttl, Ufd1, Chst14, Ggnbp1, Slc40a1, Cux1, Tor1b, Gm10801, Rag1, Btn2a2, Rprm, Bag3, Gpatch2, Hyou1, Anks1, Tbcb, Fetub, Zfp998, Itga9, Edil3, Arhgdia, Mpp2, Tipin, Orc5,
Zup1, Npr2, Rmc1, Izumo2, Clxn, Gtf2ird2, Scpep1, Utp18, Sirt2, Btnl2, Angptl3, Topors, Get1, Otos, Cdh4, Fnip1, Lin28a, Slc9b1, Casq1, Sowahc, Gm15217, Ppp1r1b, Wfdc12, Srp19, Pgbd1,
Fmnl1, Pih1d1, Kpnb1, Hmgcl, Cdkn1c, Gm8113, Parp2, Cad, Zfp605, Gpr146, Eps15l1, Bcat2, Cnpy4, Erp29, Zfp324, Oas1d, Prkar1b, Slc17a4, Cldnd1, Slc7a2, Mrps5, Snapin, Prkcg, Gm6899, Xrra1,
Glmn, Bach1, Fgfrl1, Ranbp1, Neil1, Dnaaf4, Adgre5, Aff4, Nr2e1, Dctn3, Repin1, Epb41l5, Pex3, Mov10l1, Wfdc10, Cyb561, Ranbp17, Kash5, Fem1b, Ccdc33, Arl6ip6, Brsk2, Tfap2e, Hif3a, Dpysl4,
Cep57, Mrgprb3, Zfp791, Fam216a, Son, Sqle, Ncoa6, Mtus2, Psma7, Cdc50a, Zfp81, Dync2li1, Etv2, Pcsk2, Slc30a10, Lad1, Tbc1d2b, Aqp7, Lrfn5, Fam78a, Atp2b4, Dcakd, Cacnb2, Kctd15, Pkp1,
Mapkapk3, Npr1, 4930455H04Rik, Zfp629, Rasl10a, Whr1, Zfyve9, Cyp2r1, Skic8, Olfm3, Ints5, Rtn1, Iqcb1, Tubgcp5, Mmp14, Ccdc28b, Elovl5, Pkhd1, Chac2, Ccdc172, Map3k21, Abhd5, Sap30bp, Ttll9, Sulf1,
Aldh18a1, Vrk2, Krt222, Brip1, Fam187b, Eif2b4, Trnp1, Dclk2, Fcrl2, Mageb18, Il17f, Ythdf2, Tg, Tyk2, Lrrc37, Cttnbp2, Wrap53, Alg11, Ido1, Uts2r, Zdhhc24, Hoatz, Fbxl6, Ccl22, Hemk2,
Vipas39, Srgap2, Traf6, Rnf149, Mrps25, Cmtm2b, Ccdc97, Rit2, Srsf2, Sec11c, Lyzl4, Cog2, S100g, Tmcc1, Top3a, Tubb3, Gm27021, Gprc5c, Gm43552, Mtmr12, Baiap2l1, Sult4a1, Mlec, Hectd3, Bfsp2,
Ubap2l, Prim2, Arhgap24, Slc4a10, Pcdh18, Angpt1, Lmln, Hoxa11, Osm, Ret, Nox4, Gpn1, Slurp2, Cryzl1, Wdfy4, Cript, Muc2, Rnf19a, Slc18a1, Itch, Ppp1r13b, Raf1, Ssb, Rbbp9, Rasip1,
Ecpas, Mocs3, Insc, Irf3, Mucl2, Slc68a2, Vps54, Psd4, Mfsd2b, Cd83, Osgin1, Tex29, Cep126, Hbb-bh2, Gm43518, Tmem25, Hmgn3, Cdc34, Mpp1, Meiosin, Mroh1, Aga, Rora, Exo1, Nufip2,
Kras, Rtel1, Cct7, Nhej1, Nktr, Tnfaip3, Prkce, Cacna1g, Ints6l, Ap3m1, Alkal2, Osbpl7, Cmtm1, Hes6, Tmem217, Pthlh, Ube2d3, Taf1b, Gm21976, Fiz1, Pdpk1, Trmt6, Atp6v1g3, Atp5mc1, Zc3h7a,
Isca1, Plekhm3, Clcf1, Tor4a, Mrtfb, Slc22a12, Bloc1s3, Mfng, Rps25, Ccn5, Gm1553, Cep85, Ankfy1, Akap1, Slc25a46, Cfap44, Slc36a2, Zdhhc19, Tedc1, Crot, Ints2, Pias1, Cntrl, Usp27x, Nsd3,
Arpp19, Snx19, Adam12, Cnr2, Scube2, Clec3a, Brinp1, Helb, Zfp994, Or2b28, Nudt6, Trim24, Igf1, Hsp90aa1, Mief2, Xkr6, Gm10271, Dbil5, Edf1, Pycr2, Man2b2, Myh7, Nipal4, Zfp354c, Tsacc,
Sdk1, Pde10a, Ltf, Lig1, Stpg1, Prr19, Ncoa4, Nipal3, Atg9a, Hsbp1l1, Dcaf10, Zmiz1, Tra2b, Chek2, Gstm4, Chmp2b, Fpgs, Zbtb1, Ms4a18, Gm10198, Larp4, Nanog, Myocd, Csrnp3, Nars1,
Map3k13, Zbtb5, Iscu, Serpina16, Pigc, Adprs, Msh5, Stoml1, Rnf225, Echdc3, Nxph3, Mapkbp1, Arhgap32, Ptch2, Pcyt2, Gm28041, Dnajc7, Slc39a13, Prpf38b, Smco4, Ncald, Bmp8a, Nbeal2, Dmap1, Rpl28,
Tbrg1, Cspp1, Hmga2, Map2k3, Rab36, Zranb3, Ldha, Xrn2, Znrf1, Hk3, Ifng, Hsd17b7, Wdr54, Focad, Asz1, Utp14b, Dynll2, Nfu1, Sgk2, Ky, A630023A22Rik, Ntn5, Traf5, Bend3, Ptch1,
Ccdc120, Mt-Cyb, Cacna1a, Myh6, Zfp612, Mta3, Ppp2r5a, Zfp950, AI854703, Slc12a7, Hoxa3, Zfp689, Zfp11, C1d, Ttc19, Eva1a, Zscan25, Kif1b, Ift54, Pik3c3, Prdm8, Lhfpl7, Rhbdl3, Slc35a2, Qrich2,
Cilp, Msto1, Tmem215, St18, Dnaaf1, Cbarp, Cyth3, Ankef1, Smdt1, Cep128, Cant1, Rab5if, Fzd7, Tnfaip2, Asb1, Arf6, Ercc8, Dhx15, Kcnj13, Rps20, Rps6ka3, Tatdn3, Mctp2, Efhc2, S100a4,
A730071L15Rik, Galnt2, Ctnnbip1, Usp4, Tmem87b, Scrt1, Fhod1, Egfr, Srp14, Rrp8, Pygl, Mphosph8, Cdk16, Srms, Arid3b, Npepps, Cplx3, Elapor1, Ptcra, Gpr155, Myo15b, Abcg2, 1700003F12Rik, Adamtsl5, Dipk1a,
Adamts20, Fads2, Or10v9, Tcp11l2, Mgat3, Rapgef4, Ormdl2, Plekhh3, Adcyap1, Grip1, Paqr5, Tnik, Camsap1, Ncbp2, Ep400, Ankrd24, Chd5, Slc37a3, Tcam1, Wfdc3, Pan3, Kifc3, Mitf, Flrt3, Cdh6,
Arhgef10, Mogat1, Nfatc2, Sgk1, Raly, Yipf1, Camkk1, Rbm6, Sprn, Stkld1, Dlg1, H3-3a, Sh3bp4, Coq8b, Slc6a13, Mrgbp, Kpna6, Kank4, Elavl2, Garin1b, Cacybp, Fnbp1, Kcnc4, Hnf1b, Rest,
Atp6v1b1, Cep152, Sun2, Erc1, Tm6sf2, Copz1, Eny2, Nacc2, Ppp1cc, Ncapd2, Tex22, Amt, Adamts6, H2bc4, Mier1, Hykk, Atp6v0d1, Dek, Nell1, Pkp3, Qrfprl, Slc10a6, Ptprm, Slc43a3, Usp19,
Fan1, Erich3, Fndc3a, Eif3d, Fscn2, Fam227a, Cbln3, Nkx6-3, Uqcr10, Fip1l1, Naa16, Dnm3, Nfasc, Tcf4, Mpped2, Tpcn2, Reps2, Mgst1, Yipf2, Pgp, Insyn1, Sirt1, Tra2a, Pard6b, Satb1,
Ptges3l, Tex14, Msx2, Cdh9, Zdhhc6, Tctn1, Rnf227, Klf4, Plce1, Tmem72, Cnksr1, Vwa5b2, Trpm1, Syn2, Ggt7, Six2, Sema4a, Dennd4a, Emc2, Scrn3, Gpr39, Ly6h, Dusp3, Trmt11, Hmgn2,
Kcnk16, Axl, Slc36a4, Kntc1, Cks1brt, Slain2, Mfhas1, Zfp316, Capn3, Rsph6a, Plxnb1, Cyp11a1, Pou2f1, Pla2g2d, Dst, Rev1, Sbk1, Map2, Pdzd2, Hsf2, Fam217a, Carmil1, Ap4b1, Agk, Lmna,
Tcf12, Prdm16, Tspan6, Safb2, Map7d1, Mras, Fam163b, Ywhah, Gfi1b, BC024139, Aatf, Gbx1, Slc6a11, Prok2, Dut, Ptprb, Galnt11, Slc26a11, Gspt1, Zscan29, Rbm4b, Fabp3, Lzts2, Glra3, Slc25a36,
Zfp608, Sebox, Sbf2, Cstdc1, Tomm22, Hsph1, Pde4b, Hopx, BC024978, Dmrtb1, Itih1, Tapt1, Znhit6, Cptp, Sgcg, Tmem19, Catsperg1, Rps8, Polr2k, Irf2bp2, Nod1, Pdcd4, Prkag2, Pde5a, Slc26a5,
Det1, Calu, Phf21a, Cd160, Krtap14, Trp53i13, Cd27, Asnsd1, Vps28, Slco1a7, Ankib1, Man2a1, Slc25a11, Togaram2, Nudt19, Rbx1, Alas1, Mast4, Rbbp8, Zdhhc4, Pum1, Ndufb8, Sertad2, Glt1d1, Gphn,
Barhl2, Scimp, Fat4, Ndufs8, Bmp6, Tigd5, Kif23, Topbp1, Zfyve16, Zfhx3, Rpl36a, Fndc3b, Golt1a, Vil1, Amotl1, Eri3, Slc25a3, Tdp1, Xbp1, Gsk3b, Ube2h, Sry, Fbxo38, Ddx46, Fkbp7,
Tubgcp6, Fance, Cfap206, Dnali1, Cenpo, Vgf, Mgat4b, Mmadhc, Patj, Cfap69, Shcbp1l, Ppp1r27, Phactr2, Usp45, Slc39a11, Atic, H2-Ab1, Sf1, Pnkd, Marchf3, Phyhip, Smurf1, Arpc3, Sh3bp2, Bak1,
Ttc3, Mettl25b, Axdnd1, Pex5, Pknox2, Gm15446, Prl3c1, Smu1, Tdp2, Pgap2, Lhfpl2, Smad6, Cnnm1, Arhgap31, Suclg1, Muc6, Gpr137, Pls3, Tgs1, Tomm40, Mrpl2, Il17a, Aldh1a3, Cdk12, Cfap161,
Smyd1, Tmem234, Megf11, Pdlim5, Myo5c, Defb41, Meox1, Baz1b, Pacs1, Slc52a3, Ano9, Lrrc56, Ston2, Dnal1, Srfbp1, Sell, Mocos, Gmcl1, Opn1mw, Daw1, H2bc9, Spaca5, Kcnk15, Rnf38, Rasal2,
Ubqln4, Plod1, Nfyc, Spata33, Isl1, Snap29, Smim18, Vasp, Tnfsf13, Exosc1, Anapc15-ps, Hip1r, Usp5, Spint2, Myo7b, Dlx1, Elk4, Abhd12b, Pitpnm3, Zmiz2, Trpm5, Ctsc, B3galnt2, Slc16a10, Ifngr2,
Slc15a4, Gpr25, Stard3nl, Clcn2, Col18a1, Tmem256, Dyrk1b, Calhm3, Sgsm3, Pard3b, St6gal1, Prtn3, Pisd, Dand5, Pik3r1, R3hcc1l, Ctdsp1, Hacd2, Galnt1, Chrnb1, Clic6, Sh2b3, Tcea2, Ripply3, Fam178b,
Mei4, Denr, Map6d1, Dhcr7, Rspry1, Ccn1, Gpr75, Mpz, Kdm7a, Wnk4, Tmem33, Rhobtb2, Stard6, Paip2b, Glg1, S100a3, Hoxc6, Vps53, Lypd10, Elfn1, Lrrc43, Prc1, Sp6, Cd55, Hmcn1,
Pemt, Gpm6b, Tnrc6c, Skida1, Ccdc137, Ddo, Ccl7, Slco4a1, Coa8, Mettl25, Eif4a1, Tap1, Dnpep, Zfp788, Gripap1, Pkp4, Nol10, Pi4kb, Cdc25a, Tbc1d25, Kcnc2, Fgf13, G6pdx, Zfp423, Mbip,
Rbfox3, Snx21, Psen1, Gm16181, Or13c7, Zfp106, Wdr26, Slc12a4, Timm10, Ctu2, Zfp709, Asb3, Mrpl48, Has3, Prmt9, Nck1, Xpnpep3, Myd88, Atp5pd, Rae1, Taf9, Adamts5, Pnisr, Fgfr3, Pigl,
Gapdh, Gcat, Foxl3, Sdc4, Ccs, Krt33a, Plekhh1, Aqr, Meaf6, Pdgfa, Gmnn, Entrep3, Bccip, Pfkm, Kif2a, Zscan10, Col2a1, Lin54, Ist1, Sdc1, Ncoa1, Dcaf15, Kcnb1, Lsm6, Tirap,
Katna1, Qsox2, Epc1, Zscan20, Ttc6, Tsn, Tmem214, Mastl, Snrpn, Kncn, Spcs2, Pim2, Mpped1, Mcidas, 4930544G11Rik, Ppp1r42, Ahi1, Stk17b, Socs3, Prdx6, Atg4b, Slc38a6, Cdh12, Ntng2, Pknox1,
Lpp, Isy1, Gm17428, Unc79, Met, Styk1, Cdk1, Zfp853, Gm21981, Eif4e, Parp12, Myo3b, Kdm2b, Sp2, Kcnh3, Rps14, Magi2, Fam193a, A930002H24Rik, Phc2, Strn4, Fbxo28, Scn3b, Styx, Cmas,
Eif5b, Tex21, Csmd1, Chrdl2, Kcnma1, Zmat4, Card9, Bzw2, Lrpprc, Map3k10, Selenoi, Bbof1, Sema3b, Ptpn22, Tmem115, Btg4, Kif6, Sec14l1, Acat1, Fbxo10, Ecsit, Smim7, Mat2a, Pnliprp2, Pcid2,
Phldb3, Fitm2, Plaat3, Stk11ip, Crybg2, Lrrc75b, Fbxl9, Slc24a3, Phf24, Dlgap3, Rab3il1, Senp8, Foxp4, Ccdc187, Zfp213, Utp11, Ntn3, Pdcd2, Atg16l1, Col1a2, Dync2h1, Tmem132b, Glul, Fgf20, Camkmt,
Dcaf11, Szrd1, Pfdn4, Phf14, Atg13, Psma2, Mast2, Spata17, Ccdc201, Smim41, Ephx4, Riok2, Aif1, Nudt22, Cldn7, Ythdf1, H2-T5, Hbs1l, Mt3, Hk2, Dpf2, Nol4, Mtmr2, Prdm14, Sox5,
Ubxn6, Pnpo, Tmem270, Nxn, Hand1, Ccng2, Fkbp4, Nisch, Slitrk2, Btg1c, Gja4, Lrrc74a, Smap1, Susd1, Pinlyp, Nt5c2, Polr1c, Traf3, Mtnd2, Mif4gd, Nemp1, Dnttip2, Wdr4, Gm37388, Pcif1,
Pdlim4, Mpdu1, Gdf9, Usp43, Alg3, Kbtbd8, Xpnpep1, Ankrd44, Clip1, Zfp985, Fbxl20, Crebzf, Azin1, Peds1, Ahsa1, Setd1b, Mtus1, Rpl39l, Rcsd1, Zfp276, Mdga2, Fam20b, Ppm1d, Cldn3, Rtn4ip1,
Sh3gl3, Cog1, Klf2, Tuba1c, Slc15a2, Mfn2, Snrnp40, Zfp236, Il20, Cbfb, Arhgap17, Diaph1, Acad8, Ccdc171, Wdr89, Ddb1, Tepsin, Catspere2, Ttc21a, Acsl1, Klhl26, Syt15, Nup43, Prx, Oxld1,
Cbr3, Ndufa12, Tmie, Map1lc3a, Mrps2, Pnrc2, Coq8a, Mst1, Nrl, Rbis, Elapor2, Cpa5, Vapa, Cfp, Ppig, Gpr35, Tle2, Psma8, Cfap251, Gm10337, Fabp9, Cyp2w1, Kdm3b, Rabepk, Il33,
Fat1, Ccdc15, Eno1, Kctd13, Il10ra, Bspry, Ston1, Tbl1xr1, Ggt1, Nagk, Jarid2, Gtf3c5, Sdf4, Adamts8, H2az2, Mterf4, Gm5468, Mtnap1, Cbx5, Map10, Fbxo22, Prkcsh, Tulp1, Fkbp10, Tll1,
Ndrg4, Large2, Gpr26, Synpr, Hgsnat, Nup155, Usp30, Pax1, Stk31, Rnf31, Gm10717, Eif3g, Abcc10, Dnaaf10, Dpf3, Itih5, Pter, Taf11, Rnf168, Gipc2, Tox2, Tbc1d17, Best1, Eml6, Srp72,
Kbtbd12, Ccr6, Igf2, Optc, Uckl1, Bpnt1, Ncapg2, Ankrd13a, Supv3l1, Rab11fip2, Ssmem1, Hsd11b2, Kiss1, Scyl3, Sall3, Necap2, Plk1, Ankrd2, Git1, Ate1, Nrf1, Tnni2, Trim2, Cbln2, Crygf,
Xxylt1, Rab34, Tsen34, Sox9, Slc23a3, Slc6a4, Prob1, Rb1, Gnptab, Ube3d, Hlf, Spatc1, Zfyve26, Gpr153, Tgfbr3, Piwil1, Got1, Lrch1, Rtf2, Pros1, Zdhhc16, Lcn9, Tmem232, Itpka, Myo1c,
Rap1gap2, Rsad2, Ccl20, Parl, Itgb5, Gm42674, Uqcrc1, Tbx4, Csrp2, Ankrd52, Marchf1, Tcea1, Atad2b, Prune1, Sod1, Wdr70, Arih2, Efcab9, Snx17, Dapk3, Gucy2c, Megf8, Tesc, Cdc20b, Neb

Transcription factor: Dnmt3a (DNA methyltransferase 3A)
